trichome patterning
Arabidopsis thaliana, Gene Ontology annotations

The regionalization process of establishing the non-random spatial arrangement of trichomes on the surface and margin of a leaf. Process involves signaling between adjacent epidermal cells that results in differentiation of some epidermal cells into trichomes.

Identifier: GO:0048629
Synonyms: trichome pattern biosynthesis; trichome pattern formation; trichome spacing
Parent terms: is a regionalization; is a cell-cell signaling involved in cell fate commitment; part of trichome differentiation
Aspect: biological process
Evidence codes: IBA biological aspect of ancestor; IMP mutant phenotype

Genes annotated directly (5):
- TCL2 (Homeodomain-like superfamily protein): acts upstream of or within, IMP PMID:22168948
- ATMYC1 (basic helix-loop-helix (bHLH) DNA-binding superfamily protein): acts upstream of or within, IMP PMID:21695236 | involved in, IBA
- MYB0 (myb domain protein 0): acts upstream of or within, IMP PMID:12244266
- ZWI (kinesin-like calmodulin-binding protein (ZWICHEL)): involved in, IMP PMID:26287478
- ETC2 (Homeodomain-like superfamily protein): acts upstream of or within, IMP PMID:19818620
